microRNA set: Bach1
Species: Mus musculus
Database: miEAA, miRTarBase mature

microRNAs (7):
mmu-let-7b-5p, mmu-miR-122-5p, mmu-miR-149-5p, mmu-miR-155-5p, mmu-miR-181a-5p, mmu-miR-30e-5p, mmu-miR-541-5p
